# Aicardi-Goutieres Syndrome 2

Organism: Homo sapiens
Source: DisGeNET, all sources
Class: Disease or Syndrome

Score 0.3 or more (6):
RNASEH2B TREX1 ADAR USP18 SAMHD1 IFIH1

UMLS: C3489724
